Organism: Caenorhabditis elegans
Source: WormEnrichr library Coexpression Predicted GO Molecular Function 2018
Set type: genes predicted for the term from their co-expression with genes already linked to it

Genes (24):
- acr-14 (AcetylCholine Receptor)
- lim-4 (LIM/homeobox protein lim-4)
- pqn-80 (HUN domain-containing protein;Hpc2-related domain-containing protein)
- rnf-5 (E3 ubiquitin ligase rnf-5;RING finger protein 5;RING-type E3 ubiquitin transferase)
- daf-19 (RFX-like transcription factor daf-19)
- ceh-31 (Homeobox protein ceh-31)
- unc-86 (Transcription factor unc-86)
- syd-9 (Zinc finger protein syd-9)
- let-526 (ARID domain-containing protein)
- unc-3 (Transcription factor unc-3)
- set-16 (PHD-type domain-containing protein)
- rabr-1 (RAB family)
- inx-7 (Innexin;Innexin-7)
- tbc-20 (Rab-GAP TBC domain-containing protein)
- jmjd-2 (Lysine-specific demethylase 4)
- twf-2 (Twinfilin)
- ubh-2 (Ubiquitin carboxyl-terminal hydrolase)
- dma-1 (LRRCT domain-containing protein)
- F14B4.1 (EGF-like domain-containing protein)
- mbk-2 (Dual specificity tyrosine-phosphorylation-regulated kinase mbk-2)
- mel-11 (cGMP-dependent protein kinase interacting domain-containing protein)
- epc-1 (Enhancer of polycomb-like protein)
- wnk-1 (Serine/threonine-protein kinase WNK)
- egl-27 (Egg-laying defective protein 27;GATA-type domain-containing protein)

Gene set: transcription factor activity, RNA polymerase II core promoter sequence-specific (GO:0000983)
